Organism: Homo sapiens
Source: GenCC gene-disease validity submissions

Genes (1):
- FOXE3 (forkhead box E3): strong (autosomal recessive, Labcorp Genetics (formerly Invitae)) PMID:10652278 PMID:16199865; supportive (autosomal recessive, Orphanet) PMID:16826526; definitive (autosomal recessive, G2P) PMID:11159941 PMID:16826526; definitive (autosomal dominant, G2P) PMID:3550563 PMID:6801987; 1 more

Disease: congenital primary aphakia
Identifier: MONDO:0012456
